# high-affinity L-arginine transmembrane transporter activity

Organism: Mus musculus
Source: Gene Ontology annotations
Aspect: molecular function
Evidence codes: IBA biological aspect of ancestor; IDA direct assay; IEA electronic annotation; ISO sequence orthology; ISS sequence or structural similarity

Enables the transfer of arginine from one side of a membrane to the other. In high-affinity transport the transporter is able to bind the solute even if it is only present at very low concentrations.

Genes annotated directly (2):
- Slc25a29 (solute carrier family 25 (mitochondrial carrier, palmitoylcarnitine transporter), member 29): enables, ISS; IBA; IEA; ISO
- Slc7a2 (solute carrier family 7 (cationic amino acid transporter, y+ system), member 2): enables, IDA PMID:8195186

Identifier: GO:0005289
Synonyms: high affinity arginine transmembrane transporter activity; high-affinity arginine transmembrane transporter activity
Parent terms: is a high-affinity basic amino acid transmembrane transporter activity; is a L-arginine transmembrane transporter activity
